# dolichal reductase (NADPH) activity

Organism: Canis lupus familiaris
Source: Gene Ontology annotations
Aspect: molecular function
Evidence codes: IEA electronic annotation

Catalysis of the reaction: a di-trans,poly-cis-dolichol + NADP+ = a di-trans,poly-cis-dolichal + NADPH + H+.

Genes annotated directly (1):
- DHRSX (dehydrogenase/reductase X-linked): enables, IEA

Identifier: GO:0160197
Synonyms: dolichal reductase [NAD(P)+] activity
Parent terms: is a oxidoreductase activity, acting on the CH-CH group of donors, NAD or NADP as acceptor
